Organism: Xenopus laevis
Source: Alliance of Genome Resources disease annotations
Evidence codes: IEA electronic annotation

Associated genes (2):
- serpinc1.L: implicated via orthology, IEA based on SERPINC1 (Hsa)
- serpinc1.S: implicated via orthology, IEA based on SERPINC1 (Hsa)

Disease: antithrombin III deficiency
A thrombophilia that is characterized by the tendency to form clots in the veins.
Identifier: DOID:3755
Synonyms: antithrombin 3 deficiencies; Antithrombin 3 Deficiency; ANTITHROMBIN DEFICIENCY; Antithrombin III Deficiencies; AT3D; AT III deficiency
Parent terms: is a autosomal dominant disease; is a autosomal recessive disease; is a thrombophilia; is a blood protein disease; is a Inherited Blood Coagulation Disease
